IL12B (Homo sapiens): relations recorded in MSigDB transcription factor motif sets

IL12B has its expression controlled by ATP12A; ETS1; ETS2; GABPA; GABPB2; HNF1A; SPI1; ZEB1.